# N-acetylglucosaminyltransferases (GLCNACT)

Organism: Drosophila melanogaster
Source: FlyBase gene groups

Beta 1,3-n-acetylglucosaminyltransferase (B3GLCNACT) (2):
fng, brn

Proteoglycan n-acetylglucosaminyltransferases (PGGLCNACT) (3):
sotv ttv botv

Protein o-glcnac transferases (POGLCNACT) (2):
- sxc (super sex combs)
- Eogt (EGF-domain O-GlcNAc transferase)

Unclassified n-acetylglucosaminyltransferases (GLCNACT-U) (2):
- Alg13 (Alg13 UDP-N-acetylglucosaminyltransferase subunit)
- PIG-A (Phosphatidylinositol glycan anchor biosynthesis class A)

Mannosyl-glycoprotein n-acetylglucosaminyltransferases (MGAT) (5):
- Mgat1 (Mannosyl (alpha-1,3-)-glycoprotein beta-1,2-N-acetylglucosaminyltransferase)
- Mgat2 (Mannosyl (alpha-1,6-)-glycoprotein beta-1,2-N-acetylglucosaminyltransferase)
- Mgat3 (beta-1,4-mannosyl-glycoprotein 4-beta-N-acetylglucosaminyltransferase)
- Mgat4a (alpha-1,3-mannosyl-glycoprotein 4-beta-N-acetylglucosaminyltransferase a)
- Mgat4b (alpha-1,3-mannosyl-glycoprotein 4-beta-N-acetylglucosaminyltransferase b)

Chitin synthases (CHS) (2):
- Chs2 (Chitin synthase 2)
- kkv (krotzkopf verkehrt)

Identifier: FBgg0001292
Parent terms: subgroup of Hexosyltransferases (HEXT)
Child terms with annotated genes: Beta 1,3-n-acetylglucosaminyltransferase (B3GLCNACT) (2); Proteoglycan n-acetylglucosaminyltransferases (PGGLCNACT) (3); Protein o-glcnac transferases (POGLCNACT) (2); Unclassified n-acetylglucosaminyltransferases (GLCNACT-U) (2); Mannosyl-glycoprotein n-acetylglucosaminyltransferases (MGAT) (5); Chitin synthases (CHS) (2)
